Organism: Homo sapiens
Source: Probes & Drugs

Targets (18):
- AURKA (aurora kinase A): cellular pActivity 5.89
- AURKB (aurora kinase B): cellular pActivity 6.09
- CCNA2 (cyclin A2): biochemical pActivity 6.6
- CCNB1 (cyclin B1): cellular pActivity 7.33
- CCNE1 (cyclin E1): cellular pActivity 6.73
- CCNH (cyclin H): cellular pActivity 4.76
- CCNT1 (cyclin T1): cellular pActivity 4.84
- CDK1 (cyclin dependent kinase 1): biochemical pActivity 7.59; cellular pActivity 5.82
- CDK2 (cyclin dependent kinase 2): biochemical pActivity 6.6
- CDK5 (cyclin dependent kinase 5): cellular pActivity 5.61
- CDK5R1 (cyclin dependent kinase 5 regulatory subunit 1): cellular pActivity 5.61
- CDK7 (cyclin dependent kinase 7): cellular pActivity 4.76
- CDK9 (cyclin dependent kinase 9): cellular pActivity 4.84
- GSK3A (glycogen synthase kinase 3 alpha): biochemical pActivity 6.3
- GSK3B (glycogen synthase kinase 3 beta): biochemical pActivity 6.3
- MAPK1 (mitogen-activated protein kinase 1): biochemical pActivity 5.7
- MNAT1 (MNAT1 component of CDK activating kinase): cellular pActivity 4.76
- PRKCD (protein kinase C delta): biochemical pActivity 6.5

Compound: Ro 3306
